Gene list: actin rod
Species: Homo sapiens
Database: Harmonizome dataset COMPARTMENTS Text-mining Protein Localization Evidence Scores
Description: A cellular structure consisting of parallel, hexagonally arranged actin tubules, comprising filamentous actin and associated proteins. Found in the germinating spores of Dictyostelium discoideum. (Gene Ontology, GO_0031002)
Set type: cellular component
Association: protein-cellular component associations from automated text-mining of biomedical literature
Measurement: association by text-mining

Genes (19):
SSH1, WDR1, DSTN, CFL2, AHCY, HTT, CFL1, TGM2, VASP, FMN1, PFN4, PFN2, MAP4, PFN1, XPO1, PRNP, APP, MAP2, MAPT
